LDL LEVELS X ALCOHOL CONSUMPTION (DRINKERS VS NON-DRINKERS) INTERACTION (2DF)
Homo sapiens, Enrichr library GWAS Catalog 2025

Set type: genes mapped to variants associated with a trait
Resource: https://www.ebi.ac.uk/gwas

Genes (87):
PSD3 TECTB ABCA6 LDLR ZHX3 ARID1A ABO DDX56 NYNRIN GSTA2 BANF2 CEACAM16 AQP9 SLC44A4 PCSK5 RP1 CETP NRBF2 SMC6 HAVCR1 TDRD15 TRPS1 DOCK7 HNF1A CELSR2
SH2B3 BUD13 EGR2 TRIB1 SMARCA4 CREB3L2 ABCB11 PCCB PLG HPR ST3GAL4 ZER1 SPRY1 PPARG ZNF648 MAMSTR MYOF INSIG2 EHBP1 HGFAC MYLIP FRK PCSK9 PGS1 SURF6
GMIP DNAH11 MTARC1 CERT1 CYP26A1 NAT2 APOH MACO1 AGPAT5 APOB ACAA2 NT5DC1 LIPG FADS2 LPA NFE2L3 LIPC GPAM ABCA1 N4BP2L1 KPNB1 MSL2 SNX5 RAB3GAP1 ILRUN
SIM1 CCDC93 TRIM2 HNF4A ABCG8 SYN2 SPTY2D1 SOX17 BCL3 HERPUD1 SNX17 UBXN2B
